GO term: saccharopine dehydrogenase (NADP+, L-glutamate-forming) activity
Species: Dictyostelium discoideum
Database: Gene Ontology annotations
Description: Catalysis of the reaction: L-saccharopine + H2O + NADP+ = L-allysine + L-glutamate + H+ + NADPH.
Identifier: GO:0004755
Parent terms: is a saccharopine dehydrogenase activity
Aspect: molecular function
Evidence codes: IEA electronic annotation

Genes annotated directly (1):
- sdh (saccharopine dehydrogenase): enables, IEA
